Set: vesicle fusion (GO:0006906)
Organism: Caenorhabditis elegans
Source: WormEnrichr library GO Biological Process AutoRIF
Set type: genes linked to the term through PubMed papers that mention both

Genes (76):
- wve-1 (WH2 domain-containing protein;Wiskott-Aldrich syndrome protein family member)
- unc-18 (Acetylcholine regulator unc-18)
- unc-2 (Voltage-dependent calcium channel type A subunit alpha-1)
- lsd-1 (Lysine-specific histone demethylase)
- rabx-5 (Rab5 GDP/GTP exchange factor)
- ral-1 (small monomeric GTPase)
- lin-12 (lin-12/Notch intracellular domain)
- rme-8 (J domain-containing protein)
- unc-11 (Phosphatidylinositol-binding clathrin assembly protein unc-11)
- spp-10 (Saposin B-type domain-containing protein)
- che-14 (SSD domain-containing protein)
- lin-26 (Transcription factor lin-26)
- agef-1 (SEC7 domain-containing protein)
- nsf-1 (Vesicle-fusing ATPase)
- toca-1 (Transducer of Cdc42-dependent actin assembly protein 1 homolog)
- cdc-42 (Cell division control protein 42 homolog)
- syx-4 (Putative syntaxin-4)
- snpn-1 (SNAPIN protein homolog)
- par-6 (Partitioning defective protein 6)
- dyn-1 (Dynamin)
- toca-2 (Transducer of Cdc42-dependent actin assembly protein 2 homolog)
- tgn-38 (Trans-Golgi network integral membrane protein 2)
- B0280.11 (Putative tyrosine-protein phosphatase B0280.11)
- unc-13 (Phorbol ester/diacylglycerol-binding protein unc-13;Protein kinase C)
- snb-1 (Synaptobrevin-1)
- daf-6 (SSD domain-containing protein)
- rme-1 (Dynamin-type G domain-containing protein)
- unc-75 (RRM domain-containing protein)
- pkc-3 (Protein kinase C-like 3)
- C27B7.7 (Ig-like and fibronectin type-III domain-containing protein C27B7.7)
- glr-1 (Glutamate receptor 1)
- unc-64 (Syntaxin-1A homolog)
- tom-1 (Lethal giant larvae homologue 2 domain-containing protein;V-SNARE coiled-coil homology domain-containing protein)
- ferl-1 (pseudo)
- snx-3 (Sorting nexin-3)
- ida-1 (Receptor-type tyrosine-protein phosphatase-like ida-1)
- egl-19 (Voltage-dependent L-type calcium channel subunit alpha)
- unc-104 (Kinesin-like protein unc-104)
- dpy-23 (AP-2 complex subunit mu)
- ncr-1 (NPC intracellular cholesterol transporter 1 homolog 1)
- swip-10 (Metallo-beta-lactamase domain-containing protein 1)
- wsp-1 (CRIB domain-containing protein)
- exc-7 (RRM domain-containing protein)
- itsn-1 (Intersectin-1;SH3 domain-containing protein)
- hrg-11.3 (C-type LECtin)
- aex-1 (C2 domain-containing protein aex-1)
- rab-7 (Ras-related protein Rab-7a)
- unc-26 (Synaptojanin)
- F35A5.8 (BAR domain-containing protein;SH3 domain-containing GRB2-like protein B1)
- snt-1 (C2 domain-containing protein;Synaptotagmin-1)
- sem-5 (Sex muscle abnormal protein 5)
- ehs-1 (Eps15 (endocytosis protein) Homologous Sequence)
- lagr-1 (putative ceramide synthase lagr-1)
- spe-9 (Sperm transmembrane protein 9)
- unc-41 (Putative stoned B-like protein)
- unc-10 (Rab-3-interacting molecule unc-10)
- unc-57 (Endophilin-A homolog)
- egl-30 (Guanine nucleotide-binding protein subunit alpha)
- sir-2.1 (NAD-dependent protein deacetylase sir-2.1)
- sep-1 (Separin homolog sep-1)
- cav-1 (Caveolin;Caveolin-1)
- rab-5 (small monomeric GTPase)
- npr-1 (Neuropeptide receptor npr-1)
- glp-1 (glp-1/Notch intracellular domain)
- unc-31 (Calcium-dependent secretion activator)
- rab-3 (Ras-related protein Rab-3)
- inx-8 (Innexin-8)
- inx-10 (Innexin;Innexin-10)
- ykt-6 (synaptobrevin family protein)
- vps-33.2 (Vacuolar protein sorting-associated protein 33B)
- rsy-1 (Arginine/serine-rich protein PNISR)
- cav-2 (Caveolin-2)
- vps-33.1 (Vacuolar protein sorting-associated protein 33A)
- klp-20 (Kinesin-like protein klp-20)
- sand-1 (Vacuolar fusion protein MON1 homolog)
- fer-1 (C2 domain-containing protein;Sperm vesicle fusion protein fer-1)
